Vaccines, Virus-Like Particle
Homo sapiens, Harmonizome dataset CTD Gene-Chemical Interactions

Link: http://ctdbase.org/detail.go?type=chem&acc=D058425
Set type: chemical
Association: gene-chemical associations by manual literature curation
Measurement: association by literature curation

Genes (12):
IL6, TGFB1, CXCL8, IL1B, IL12A, IL2, IL12B, FOXP3, IFNG, TNF, IL10, IL17A
